positive regulation of receptor catabolic process
Bos taurus, Gene Ontology annotations

Any process that activates or increases the frequency, rate or extent of receptor catabolic process.

Identifier: GO:2000646
Synonyms: positive regulation of receptor breakdown; positive regulation of receptor catabolism; positive regulation of receptor degradation
Parent terms: is a positive regulation of catabolic process; is a positive regulation of macromolecule metabolic process; is a regulation of receptor catabolic process
Regulates: positively regulates receptor catabolic process
Child terms with annotated genes: positive regulation of low-density lipoprotein particle receptor catabolic process (1)
Aspect: biological process
Evidence codes: IEA electronic annotation

Genes annotated directly (3):
- DTX3L (deltex E3 ubiquitin ligase 3L): involved in, IEA
- LAPTM5 (lysosomal protein transmembrane 5): involved in, IEA
- PTPN1 (protein tyrosine phosphatase non-receptor type 1): involved in, IEA

Further genes annotated to more specific terms (1):
- APOE (apolipoprotein E)
